Organism: Xenopus laevis
Source: Alliance of Genome Resources disease annotations
Evidence codes: IEA electronic annotation

Associated genes (2):
- emilin1.L (elastin microfibril interfacer 1 L homeolog): implicated via orthology, IEA based on EMILIN1 (Hsa)
- emilin1.S (elastin microfibril interfacer 1 S homeolog): implicated via orthology, IEA based on EMILIN1 (Hsa)

Disease: autosomal dominant distal hereditary motor neuronopathy 10
An autosomal dominant distal hereditary motor neuronopathy that is characterized clinically by length-dependent motor neuropathy primarily affecting the lower limbs and that has material basis in heterozygous mutation in the EMILIN1 gene on chromosome 2p23.
Identifier: DOID:0081399
Synonyms: DHMN10; Distal Hereditary Motor Neuronopathy Type 10; distal hereditary motor neuronopathy type X; distal hereditary motor neuropathy 10; distal hereditary motor neuropathy type X; EMILIN-1-RELATED DISEASE
Parent terms: is a autosomal dominant distal hereditary motor neuronopathy
